Set: cell type cancer
Species: Homo sapiens
Database: Harmonizome dataset DISEASES Text-mining Gene-Disease Association Evidence Scores
Description: A cancer that is classified by the type of cell from which it is derived. (Human Disease Ontology, DOID_0050687)
Set type: disease
Association: gene-disease associations from automated text-mining of biomedical literature
Measurement: association by text-mining

Genes (1650):
TP53 EGFR HRAS CDKN2A KRAS NRAS ERBB2 TYR CDH1 ENO2 IL2 KRT7 MLANA PMEL KRT20 PTEN AKT1 SYP CCND1 PCNA AFP KLK3 SMUG1 MMP2 IDH1
CHGA CD34 EWSR1 CD44 ESR1 CASP3 VEGFA BAX MMP9 FN1 MUC2 ZNF135 PTGS2 ACP3 PGR BIRC5 CD4 GAST PROM1 SST CDX2 MTOR NKX2-1 HLA-A MUC1
KRT5 MGMT MDM2 GFAP MLH1 NES CDK4 MET NANOG STAT3 HBA1 SOX2 PDPN HBA2 MITF ALPG MAGEA3 DNMT3B ALPP ALPL TGFB1 CDKN1A CALCA SRC MC1R
IFNA1 SDHB NF1 MUC5B FGF2 HLA-B CTLA4 MSH2 TNFSF10 PIK3CA SDHD TG NCAM1 TERT MUC6 VEGFC TNF F8 MKI67 CD68 SHH RET IDH2 MIB1 TNC
HIF1A KRT8 BCL2L1 ALK CSF2 TYMS CALB2 FASLG FHIT ANXA5 IFNA2 KRT19 CTNNB1 PLAU PTCH1 CASP8 BCL2 POMC JUN KRT14 B3GAT1 APOLD1 SMAD4 ZHX2 FUT4
CD86 AR CDH2 NOTCH1 SDHC CA9 PRL RIGI GLI1 GSTA1 SCN10A GSTA3 GSTA4 GSTA2 IGF1R FLT1 FLI1 IL24 ALB GSTP1 PDGFRA MMP7 GRP PTGER4 KLF4
TIMP2 RASSF1 MCAM DCT PIP KDR PARP1 ERBB3 CD99 SLC2A1 DNTT WT1 CTSB PTHLH CDKN1B MMP1 ABCB1 MIA TYMP RB1 MYC IGF1 BRCA1 AMACR PLG
CCNB1 ICAM1 CASP9 FGF1 FOS HLA-C SERPINB3 EPCAM FOXP3 IL6 MAGEA1 MSH6 GSTM1 EML4 SMARCB1 FSCN1 LGALS3 MEN1 IGF2 BSG CDK2 MIR21 NAPSA CD6 HGF
RAC1 MSLN TOP1 RAC3 TYRP1 BMI1 TIMP1 ERCC1 OLIG2 CXCL12 GNAQ TGFBR2 FGF4 IVL CXCL8 ATP12A MMP14 ATP4A PAX8 H3-3B H3-3A SEBOX KIT LOX ERBB4
TGFB2 BRAF EPHA2 IFNB1 GP5 GNRH1 LYZ IL1B BRCA2 SMO PDGFB MUC4 HSPA4 ODC1 CDK6 HPSE XRCC1 MAML2 SPP1 TBX1 TSPO S100A4 THBS1 TF CYP1A1
SOD2 FSCN3 HDAC9 HSP90AA1 NUTM1 FGFR1 GSTT4 GSTT1 CTSD NGFR ABCG2 PTPRC FSCN2 HPD H3-7 KRT18 CNN1 PTH GJA1 EIF2AK3 TAS1R3 IGHV3-30 H2AX XIAP TIMP3
CAT TYRO3 CDKN2B PAX3 NGF GLB1 MMP8 EZH2 ABCB5 S100B STAT1 FGFR2 CSPG4 PRKDC CLDN7 CLDN4 PMS2 GPC3 COL18A1 GAPDH ISL1 POU5F1 ACTG1 LGALS1 SDC1
INS NF2 CRTC1 SMAD2 SPARC GNA11 LGI1 ERCC2 ITGA2 KITLG IL1A ACTB MCM7 CALD1 SERPINB1 ASCL1 GZMB HNF4A CAV1 TAP1 FUS ATM ETS1 TNS1 EZR
CSH2 MYOG TAGLN PPP1R12A CD80 SKP2 STK11 MMP3 PRF1 DNMT1 CD79A FGFR3 PTN CSH1 PGLS TFRC RUNX3 THY1 DPYD CCR7 CTTN RARB CDC42 IFNA17 WNT5A
MTAP BECN1 ESR2 IFNA21 ABCC3 ATF1 RPS6KB1 TLR3 ROS1 RNASEH2A SDHAF2 S100A2 DAPK1 B2M MELTF ARID1A ANXA1 SOX10 S100A9 DIABLO CD24 KLK7 SFN PPY CEACAM1
CTSL KLRK1 KIAA1549 CEACAM6 IGFBP3 GLI2 EIF4EBP1 APAF1 CTSS VIP MYOD1 LGALS7 FOXO4 AVP PDGFRB LCK CLDN1 NOTCH2 THBD GP6 HMGA2 F2 PIDD1 CXCR4 NFKBIA
CREB1 SRSF1 DES MDK MAPK3 MCM2 MAP2 SRY KNG1 ZEB1 MAGEA4 CCND2 PTPN11 UMPS S100P PXN COX8A PDCD4 MYB CLDN3 NOTCH2NLA CXCL1 MCRIP2 BCL2L11 SDHA
ANXA2 MB UPK3A MNX1 F3 MYCL APP FLT4 IL4 NLRP7 CD82 TICAM2 CD163 BMP4 EBAG9 S100A6 PAX2 CD276 CREB3L2 ILK DHFR DNAH8 ANKRD11 PLK1 GGT1
ID1 VWF EGR1 EIF4E TMEM127 RTEL1 CD9 CD40 IGFBP2 GCG HSP90B1 MMP11 CD27 IL13RA2 MIR221 AXIN1 ETV4 TFF1 NRP1 MYCN POU5F1B IL10 HK1 BIRC7 CDK1
TFE3 SP1 REEP5 VCL CHEK1 KRT4 YBX1 APC NME2 GGT2P FADD CDH5 CSN1S1 EIF3A LYVE1 CENPV GPNMB DMBT1 IDO1 BRD4 SEPTIN4 GADD45A B4GALT5 FTL ITGAM
CCDC26 ING1 AREG CXCL10 NTS FTH1 CLEC2A AIFM1 TGFBR1 CCN1 PTER IL13 POU3F2 MFGE8 MMP13 CD83 PTPRD PKM FOXM1 HPGDS CDC25C NR4A1 EDNRB SLC7A5 CDH13
CDKN1C PNMA2 ANGPT2 ITGA6 NFIB GPX1 XRCC3 BIRC2 CCK MGAT5 CALM1 VIM GUSB KRT13 FOLH1 PDYN CXCL14 CYLD SOX9 CALM3 INHA CALM2 GATA4 TRIM44 RAB8A
MIR145 EFNA1 TBX3 PPARG CDC25B RAD51 SALL4 GPX4 AURKA NMU CD63 LAMP1 UPK2 TFPI2 SFRP1 RARS1 NBPF10 SSTR2 RELA TPX2 AKT2 LRRC4 MIR31 IRF3 TRH
CRP GPX5 XRCC6 VDR SMAD3 SUFU AGO2 ING4 BIRC3 TNFRSF1A KISS1 PTPN12 FASN LAP3 DICER1 CYP2E1 MSN BMP2 CCL2 NID1 MIR203A PSG9 ENG PHLDB1 LAMB2
MSH3 WNT1 MAGEC1 HLA-E CALR RREB1 KRT17 MAPK8 CDX1 GNAS CCND3 NBL1 CADM1 NAA10 HDAC1 MIR100 ITGAV LALBA SSX1 KRT15 MTDH CXCR2 AURKB ANG VCAN
TAC1 CCNE1 PYM1 ELAVL1 SMARCA4 CFH MIR137 DDIT3 FOSL1 ABCC1 AXL WNT2 CYP1B1 HLA-G ATG5 TFF3 RECK FGFR4 MIR222 ENO1 TLR9 BCAN CCN2 DECR1 NME1-NME2
VCAM1 PAX7 MXI1 DCC CTNND1 TWIST1 LTF MTA1 IL2RA SKP1 SLC5A7 PDLIM7 JUP CARD17P CCKBR DAP ETV1 LGI3 TJP1 GATA6 LONP1 SDC2 MVP NDN MAP4
PSCA RRM1 MX1 NQO1 CSTA BAGE2 BAP1 TNFRSF10B RNASE1 YES1 ALDH2 PLAT WEE1 CTAG2 CD58 WIF1 PGF HBEGF TLR4 CEACAM5 SOX17 RDX RPS6 TGFB3 XPC
ALCAM DKK3 LDHA KRT10 PRAME CCL21 ASPH SOX4 PAK1 L1CAM TP63 GSK3B CRABP2 TSC2 KIF5B OSM FYN GPI RBP1 MAGEA10 PCCA FGF7 AKT3 S100A8 CLPTM1L
HIC1 GRM1 ITGA3 FAXDC2 NT5E FBXW7 ADH1B WNT3A ITGA4 PTGS1 GHRH NEDD9 MMP16 FABP3 SUMF2 MIR10B ANO1 MAPK14 DSC2 KLF10 PEBP1 MELK SERPINE1 MSI1 ADCY2
JAK2 HMGB1 TFAP2A TOP2A FUBP1 PTPRZ1 TXN RBP2 CASP7 SS18 PPIG MMP10 PRKN TPBG GAGE12I C1QBP MAP2K1 JAK1 FGD1 GAGE1 CDC25A OGG1 CLDN18 MICA FABP7
CD247 PYGM TMEM11 WWOX BRMS1 XPA TERF1 BRMS1L GATA3 HK2 DLL4 FGF8 S100A7 PROX1 MIR211 MAGEA6 MECOM GABARAP B4GALNT1 PDGFA NFIX JAG1 HNF1B RICTOR MDM4
GDF15 DCN GLE1 MEA1 NME1 LRIG1 NDRG1 YAP1 PTGES SLC17A5 ZEB2 OCLN GMNN FOLR1 NFIC CFLAR CTSC DKK1 GSR MTHFR TLR7 UTF1 GOT2 ATF5 TTR
TMPRSS2 ERVW-1 HPR AMFR HEY1 HOXD10 PLCE1 CDH17 CHFR UPRT ATOH1 CD69 CD74 LATS1 IRX2 NLE1 PTTG1 CASP10 CCNA1 EPOR KLF6 IQGAP1 ELP1 SCGB1A1 NPS
CLEC10A STMN1 MMP12 SLC5A5 TIE1 SPRR3 SNAI2 PLCG1 GNA15 MIR210 TFF2 DSG3 FGFBP1 ROBO1 RPSA DSP CCR5 SFRP2 AHR PTPA GSTM3 NR3C1 DNMT3A ERCC4 MIR17
SNAI1 DDR2 SELE HP FAP B4GALT6 EPHB4 CSF1R ATRX NOTCH4 FLNA ALKBH3 DDX19B MAVS GRPR TP73 GLIPR1 PYGL PODXL CDKN2C BAG1 CHKA SSTR1 ITGB1 ERCC5
CLDN5 SLC16A3 GLS2 IRF1 PYGB NTRK3 SDCBP AGR2 BRD3 FOXO1 CD274 TNFSF9 ID2 NDRG2 SMARCA2 OTX2 IL18 CXCR3 CREB3L1 ITGA5 CXCR1 XAGE1B NRP2 RHOB ZNF77
AXIN2 CD5 TAPBP DUSP6 IGF2R GKN2 ATF3 BTC MIR25 F2R LGALS4 NKX2-2 ADK NME3 ADA DMRT1 G6PD LGR5 CD40LG SSTR5 RHD SLC16A4 ATR HSPD1 ADGRB1
HGFAC LPO RNH1 LYPD3 SSTR3 RBFOX3 STOML2 MAGED1 ABO DNM2 TEK PRDX1 HMGA1 RALA SERTAD3 CDH3 NME4 ASS1 GPR162 EEF1A1 UCA1 SPHK1 FES MUTYH ANGPT1
CSF3 JPT1 CD46 PCSK9 TES NCR1 TRPM1 LTA ITGB4 SLC45A2 EPHA3 PGM1 DKKL1 CLEC2B CD151 GLI3 CYP1A2 EPB41 ATF2 CXCL9 APPL1 MIR146A MAGEA12 FOLR2 NR0B1
DSC3 EPAS1 KHDC3L HDAC2 VHL EPHB2 EMP3 LDHB ENDOG REL CLEC3A CRH NECTIN1 MAPT SAT1 AQP3 TH ALDH1A1 PGK1 PRDX5 OLIG1 MIF OGFR HOXA1 ADGRE5
PKP1 MAPK1 TK1 PI3 EDNRA GSAP H4C14 TAT CLDN6 H4C13 SSTR4 H4C16 YEATS4 ZFP42 CHMP2A OCM TFG GSTM2 DLK1 IRS1 TSPY1 MAP1LC3B BCL2L12 ID4 MSH4
PPP2R1A HMOX1 PLA2G1B SERPINB6 CD226 DSG2 SDF4 SMAD7 H4C3 H4C2 H4C1 H4C6 H4C5 H4C4 H4C12 H4C11 H4C9 H4C8 H4C15 TPM1 SIRT1 EREG ACCS STAT5A CANX
DCK ITGB3 ANXA4 TACC3 MGP LEP IGFBP7 CRK UBE2H CA2 PMS1 LEF1 SERPINB4 LIMK1 BMP7 PAX6 THBS2 YY1 SART1 RARG CD8B PIN1 CRNN JAG2 NUCLEOLIN
CYP2B6 NFIA PDGFD GOT1 OCA2 NUMB RCC1 VEGFD BUB1 FST DPYSL5 PGRMC1 USP22 CENPF KLRC1 BUB1B DND1 VIL1 TFDP3 GDNF FOXA2 S100A11 CPSF4 HYAL2 CTHRC1
MUC3A CASP4 CTRL TNFRSF18 S100A1 SKI KCTD11 KLK8 ATP2C1 NOP53 CD70 INA PPP1R15A ELF3 CD19 PER1 FGF3 CBX7 CDH11 CTSH MAEA ANPEP NMS TAF15 FOXA1
MBP HDGF ADAM28 NIPBL SELP GSN DROSHA JUND FURIN CYP2A6 INSR GUK1 TSPY3 TSPY10 MMP25 LYN IKZF3 RBPJ NEUROD1 CP IL21 ENPP2 AKR1C3 IL3 CRIPTO
DLL1 NR6A1 CCN3 SFRP4 ZNF217 LRIG3 TRAC MIR214 CGB3 SCRT1 LZTS1 PCSK7 PKN1 LAMC2 CGB8 BCAR1 ING3 EDN3 CHPF HNRNPC EFNB2 LCN2 PHB1 CRYAB ITGB8
LTO1 SLC6A1 RAP1GAP KEAP1 EP300 MIRLET7B IFT122 APRT ELANE GALR1 IFITM1 NFE2L2 CDC6 ALKBH2 ZMYND10 IL7 SSX4 PRC1 LOXL2 SSX4B PROS1 AKR1B10 GLUL CDA CASP2
CARS1 MUC21 FPR1 ITGB6 IL1RN SOX1 EEF2 ARAF SOCS3 TMPRSS11E EDN1 EPHB1 HSF1 PPM1D MCM3 NRG1 TLR2 CCL19 TGM3 ID3 IGFBP5 MYD88 HOXB7 DAXX POSTN
GLS GDF3 FLT3 AKAP12 PKLR XBP1 EGLN3 RTN4R PDCD1 IRX1 TXNL4B HMX2 ASIP MMP19 HSD17B1P1 TGM2 CSAG3 CSAG2 RACK1 H3C2 H3C7 H3C8 H3C4 H3C12 H3C11
ECT2 ROCK1 IFI16 TUBA1A NTRK1 LGALS7B LDLR PTPN3 CAV2 ST14 TXNL1 H2AC20 H2AC18 H2AC19 ASXL1 AIM2 RAG2 HNRNPA2B1 NRCAM CXADR HDAC3 CDC20 NEU2 CHEK2 IFNG
IL15 CCL5 PAX5 TRPC6 DNMT3L NFAT5 CYP3A4 SAGE1 ADAM17 CNTN2 TACR1 FAT1 LAMP3 IGF2BP3 CSE1L IARS1 FXYD5 TIAM1 CDK7 ARHGDIA SDC4 ADAM9 IL4R BCL2A1 H3C3
H3C1 H3C6 H3C10 CHGB PSMC6 RRM2 DHDH MX2 F10 KLK6 FANCL NOCT SEMA3B TRAF3 SERPINB2 CRYBG1 STX17 FGF9 SCGB1D1 EIF5A MNT CCR4 IRX3 CRABP1 ETV6
GPX3 PIAS3 HMBS MIR183 PNPT1 CYP2D7 ST6GAL1 PRRC2A GH1 HOXB5 TBX2 HES5 TFAP2C ACE CSF1 CDAN1 PLAG1 EDA PF4 SERPINC1 PINX1 DGCR8 MPG PTK2 LGI4
BAD CAB39 ALOX12 SERPINH1 AQP4 MMP26 HOXD9 TIA1 CD109 CYP2D6 ACVR1 RFX1 GPR176 CISH BAK1 KRT16 MCM8 PVR TBP FRZB LRIG2 CIITA UGT1A1 DEFB105B GPS2
MUC16 SGTA SATB1 CCKAR PTCH2 CD59 CHI3L1 HPGD STAT2 ROCK1P1 EPHX1 HOXD4 PIK3C2B UGT1A5 CD1D CD55 F7 RCVRN PIK3R1 EIF1AX SPINK1 CRYZ SLPI FOXN1 SP6
FABP5 SLC1A5 SPINT2 PTPRB NAT1 SHBG CD2BP2 CIMIP1 IL7R UGT1A10 PPP6C SLC67A1 CGB7 CCL20 MCM5 ABCC4 NOG TBK1 EIF5A2 CGB5 PIGF HSPB1 KDM6A TGFBR3 DPP4
NOX5 LIG4 TPI1 NONO SERPINA1 MAPK9 NR4A3 S100A10 ADAM22 S100A14 BPIFA1 MACC1 TSHR RAB1A ERAS CIP2A KAT2B NPY GAS1 CD81 LMAN1 MUC7 TACC1 TOP3A ADM
PIWIL1 SETD1A HNRNPDL AK6 DDC EOMES MIR184 PFKM UPP1 HSP90AB1 CDKN2D SFRP5 SNED1 ALOX5 CD1C WFDC2 PLEKHM3 KLRD1 LY6K PAOX BNIP3 MMP28 GRB2 THRA TNFRSF10A
ARHGEF16 MCL1 TCEA1 POLK PREX2 CCDC6 RRM2B SI FCGR1A IRF7 GPC1 POR PRLR OXA1L KLK15 SCTR ANTXR1 DRD2 MAML1 RIOX2 RANBP2 PLAAT4 CYGB GJB2 PTP4A3
TGM1 UGT1A8 REG4 DEK HSPA9 MGAM CRTC3 UBA52 ETS2 TNFRSF6B ISG15 CD8A MAP2K4 COL7A1 ELAVL3 PYY PTPN13 FGF5 MBTPS1 E2F4 ULBP2 GPR87 CHST14 PCSK5 SPRY4
UGT1A4 RASSF5 ITGAL GHR TMSB10 NOS3 ATP2A3 STX8 MPO HOXA9 ASCL2 RXRA UGT1A9 NAT2 ACKR1 PPARA CKM ANXA10 DCX FGF6 ADAM23 AQP1 MXD4 NOTCH3 LAMA4
MTR ADAM10 GPER1 HES3 MARK2 MAD2L1 CA12 TIPARP LUM IHH MIR133B SLC7A11 FBXO17 PGC INHBA PTK2B NACC1 EEF2K CBL HSPA8 TMEFF2 GREM1 CSK ACTN4 CDC73
CSN2 LARS1 TP53BP2 LGALS3BP TMSB4X TCF4 SH3GL2 ISG20 ITGB7 TGFA WIPF2 NEUROG1 FLOT2 CASP6 CFL1 PA2G4 KRT34 MAGED4B DAB2 MAGED4 UGT1A7 BTRC CXCL5 RAB25 LIFR
XPO1 DSG1 CNR1 HRH2 NFYA CDK8 OAT ATP23 UBE2C CTNND2 MPIG6B TRIM29 TICAM1 KCNH4 NXN MYH11 SHMT1 HOXA5 NTSR1 PLA2G2A MCM4 RASA1 TFEB ZIC1 NELFCD
